hereditary spastic paraplegia 30
Homo sapiens, GenCC gene-disease validity submissions

Identifier: MONDO:0012476

Genes (1):
- KIF1A (kinesin family member 1A): strong (autosomal dominant, Ambry Genetics); strong (autosomal recessive, Ambry Genetics); strong (autosomal recessive, Labcorp Genetics (formerly Invitae)) PMID:21487076 PMID:22258533; strong (autosomal dominant, Labcorp Genetics (formerly Invitae)) PMID:25265257 PMID:25585697; 1 more
